Disease: cherubism
Species: Homo sapiens
Database: Rat Genome Database disease ontology annotations
Description: A bone resorption disease characterized by replacement of bone in the jaws with fibrous tissue leading to facial swelling.
Identifier: DOID:0070648
Synonyms: familial benign giant-cell tumor of the jaw; familial fibrous dysplasia of jaw; familial multilocular cystic disease of the jaws; fibrous dysplasia of jaw
Parent terms: is a bone resorption disease; is a Jaw Diseases; is a Maxillofacial Abnormalities; is a Fibrous Dysplasia of Bone
Child terms with annotated genes: cherubism 1 (1)
Evidence codes: EXP inferred from experiment; IAGP association of genotype and phenotype

Genes annotated directly (2):
- SH3BP2 (SH3 domain binding protein 2): EXP from CTD; IAGP from ClinVar; IAGP from ClinVar PMID:11381256; 9 more
- RIT1 (Ras like without CAAX 1): IAGP from ClinVar PMID:28492532
